positive regulation of phosphatidylinositol 3-kinase signaling (GO:0014068)
Rattus norvegicus, miEAA, GO Annotations indirect mature

microRNAs (17):
- rno-miR-378a-3p
- rno-miR-150-5p
- rno-miR-206-3p
- rno-miR-1-3p
- rno-miR-29a-3p
- rno-miR-320-3p
- rno-miR-34a-5p
- rno-miR-9a-5p
- rno-miR-138-5p
- rno-miR-203a-3p
- rno-miR-140-5p
- rno-miR-29b-3p
- rno-miR-200a-3p
- rno-miR-93-5p
- rno-miR-125b-5p
- rno-miR-101a-3p
- rno-miR-21-5p
